# Immunosuppression

Organism: Homo sapiens
Source: DisGeNET, all sources
Class: Disease or Syndrome

Score 0.1 to 0.3 (18):
- CD40LG (CD40 ligand)
- CTLA4 (cytotoxic T-lymphocyte associated protein 4)
- MTOR (mechanistic target of rapamycin kinase)
- IFNG (interferon gamma)
- IL2 (interleukin 2)
- IL6 (interleukin 6)
- IL10 (interleukin 10)
- IL17A (interleukin 17A)
- IDO1 (indoleamine 2,3-dioxygenase 1)
- PDCD1 (programmed cell death 1)
- STAT3 (signal transducer and activator of transcription 3)
- TGFB1 (transforming growth factor beta 1)
- TNF (tumor necrosis factor)
- VEGFA (vascular endothelial growth factor A)
- CABIN1 (calcineurin binding protein 1)
- CD274 (CD274 molecule)
- FOXP3 (forkhead box P3)
- NT5C1A (5'-nucleotidase, cytosolic IA)

Score below 0.1, mostly text-mined (614):
MS4A1, CSF3, NT5E, KRT20, CD40, IFNA1, IFNA13, IL1B, IL2RA, PTGS2, TLR4, CD28, CRP, HAVCR2, ARG1, CSF2, ISG20, JAK3, MT-CO2, TP53, IL33, ENTPD1, DCN, LGALS3, MUC1,
PAEP, PIK3CD, PIK3CG, CCL2, CXCL12, SLAMF1, TLR2, ALB, CFH, HIF1A, HMGB1, IL1A, IL4, PLG, REN, MSC, PDLIM7, MIR155, AGRP, FASLG, CRK, MAPK14, DMD, EGFR, F2,
GABPA, GPT, HGF, HLA-G, IFNB1, IL1RN, IL7, CXCL8, IL15, IL18, CD46, MRC1, MYD88, NFE2L2, PIK3CA, PIK3CB, POMC, PPARG, MAPK1, TRBV20OR9-2, TGFB2, TLR3, AIMP2, SOCS1, SOCS3,
ARTN, GRAP2, PTGES, AHSA1, ACSBG1, RNF19A, POLDIP2, ACAD8, TLR9, RAPH1, IFNL3, MIR21, MTCO2P12, ABO, ACR, PARP1, AHR, ANGPT2, AQP4, AREG, ARG2, ARR3, BCL2, BMP1, BRAF,
BTK, VPS51, CASR, CD247, CD14, TNFRSF8, CD34, CD38, CD47, CDKN2A, CD52, CEBPB, CCR7, CNGB1, CRH, CTNNB1, CXADR, EXT1, F9, FAP, FKBP4, FLT3, LRRC32, GH1, NR3C1,
CXCL1, GZMB, HLA-C, HLA-DRB1, HSPA4, ICAM1, IFNAR1, IGHG3, IL3, IL4R, INS, ITGAL, ITGAM, ITGB2, LAG3, LGALS1, LGALS9, LRP1, CD200, MPO, MPZ, MTHFR, MYC, ABCB1, PRCP,
PRKAR1A, PTEN, PTH, RORC, S100A9, CCL17, CCL22, SPG7, STAT1, TDO2, THPO, THY1, TPMT, VWF, CXCR4, FGF23, ABCB11, BECN1, NR1I3, EBI3, TRIM13, YAP1, FGL2, HAVCR1, IL37,
IL23A, PGPEP1, CD276, ADO, NLRP3, CD200R1, MIR23B, MIR30B, CXADRP1, CCR2, MICA, LINC02605, H3P10, ABCA1, ACTB, ADA, ADCYAP1, AFM, NR0B1, ALOX5, ANXA1, XIAP, APOB, APOE, APOH,
APRT, FAS, ARRB2, ATF3, ATF4, AVP, AXL, BAX, BCHE, CCND1, BCL6, TNFRSF17, BDNF, BMP7, TSPO, CALCA, CASP3, CAV1, CAV3, SERPINH1, CD1D, CD4, CD8A, CD19, CD80,
CD86, CD33, CD69, CD70, CD72, CEBPD, CETP, CISH, CMA1, CCR5, CCR8, CNTF, COL11A2, COX8A, CLDN4, CSF1, CSF1R, CYBB, CYP3A5, ACE, DDIT3, DHODH, DNASE1, DPP4, TSC22D3,
EGF, EPHA2, EIF4E, ELANE, ELK3, EMP1, EPHB1, EPO, ERBB2, ERN1, ESR1, ESR2, F2RL1, F8, FBN2, FCGR2B, VEGFD, FKBP5, FN1, FPR2, GAST, FUT1, FUT4, GAD2, GALNS,
GEM, GGT1, CBLIF, GPR15, GSTM1, GUSB, GYPA, HAL, HLA-DPB1, HLA-DQA1, HLA-DQB1, HLA-DRA, HLA-E, HMGCR, HMOX1, NR4A1, HOXA1, HOXC10, HPRT1, HSPA1A, HSP90AA1, HSPD1, HTR1A, TNC, ICAM3,
IDH2, IDUA, IFI16, IFIT2, IFNA2, IFNAR2, IFNGR2, IGF1, IGFBP2, IGFBP4, IGFBP7, IGH, IGHA1, IL2RG, IL5, CXCR1, IL9, CXCR2, IL13, IL15RA, CXCL10, ITGA4, ITGAE, ITGAX, JAK2,
KDR, KIR3DL1, KIT, KRAS, LAMA2, LAMC2, RPSA, LCN1, LCN2, LDHA, LEP, LHCGR, LPA, LPL, LYZ, SMAD2, MBL2, MBP, MEST, MFAP1, MGMT, MITF, MMP8, MMP9, MOG,
MPL, ABCC1, MSH2, MSN, MTX1, MUC4, MYBPH, NAGA, GNE, NOS2, OAT, ODC1, P2RX7, PAFAH1B1, PAH, SERPINE1, SERPINB2, PDE4A, PDGFRA, PF4, CFP, PGF, PGR, SERPINB6, PLAT,
PMP22, PNLIP, PPARA, PPP6C, PRF1, PRKCA, PRKCB, PRKCQ, MAPK8, PSG1, PSG2, PSG7, PSMB5, PTAFR, PTPRA, PVT1, RAF1, PLAAT4, TRIM27, RPE, RPS19, S100B, SAA1, SAA2, SCD,
SRL, CCL1, CCL3, CCL5, CCL18, CXCL5, SDHD, SFTPD, SGCA, SGTA, SLC5A4, SLC6A2, SLC16A1, SLPI, HLTF, SOAT1, SPP1, SSRP1, TAP1, TAPBP, CNTN2, ZEB1, TFE3, TFRC, TIMP1,
TIMP2, TNFAIP6, TOP2A, TPI1, HSP90B1, TRAF2, TRAF6, TSC1, TSC2, TTC4, TTR, TNFRSF4, VAV1, VCAM1, VIP, VIPR1, BEST1, WARS1, XBP1, XRCC1, YWHAE, ZIC3, NPHS2, ARHGEF5, CDR3,
TAM, TNFSF11, PDE5A, MBTPS1, TNFSF13, TNFSF10, TNFSF9, TNFRSF14, TNFRSF6B, TNFRSF18, IL18R1, NRP1, CFLAR, NR1I2, SGPL1, TIMELESS, RGN, CD83, PPIG, ABCG2, AIM2, ATG5, CREB5, TBKBP1, RAPGEF5,
MVP, HDAC6, PDCD6IP, PSME3, LILRB2, WARS2, SLC9A6, ANP32B, ARL6IP5, POSTN, CTCF, CD226, TNFSF13B, GRAP, ARPP21, LILRB4, GTF2A1L, STON1, PIM2, ADRM1, ADAMTS13, IRAK3, PARK7, ACKR5, IKZF2,
ZHX2, PLA2R1, SIRT2, KDM4B, SULF1, SIRT1, SF3B1, BRD4, TNFRSF13B, SEC14L2, ATP6V0A2, CDK20, PADI4, SMUG1, CLEC5A, QPCT, PRPF31, SENP3, PTPN22, CKAP2, MCAT, SGSM3, IGHV3OR16-7, IGHV3-69-1, DLL1,
MCTS1, TBK1, ICOS, SEC61A1, IL19, ERO1A, TBX21, ERVW-1, MBL3P, AK3, TRAT1, NTM, SEPSECS, HSPA14, CSAD, ERAP1, IL17D, CYCS, TREM1, RBM47, TET2, SLC52A1, PIWIL2, PPP6R3, ATF7IP,
ZKSCAN7, MYDGF, SLAMF8, PDXP, CD177, SEMA6A, PRM3, ERVK-6, VSIR, IFIH1, CLEC7A, TRPM8, PAGR1, PDCD1LG2, COL18A1, CFHR5, TMEM60, TIMD4, DNER, PRRT2, AZIN2, RBM45, SLC30A8, ASXL1, TIGIT,
IL27, TAC4, IL4I1, COPD, HCA1, SIGLEC15, STON1-GTF2A1L, GADL1, STING1, LINC01194, ERVFRD-1, MIR143, MIR150, MIR192, MIR200C, MIR223, MIR23A, MIR26B, MIR29A, MIR30E, MIR31, MIR34A, EIF2AK4, PSG8, MIR328,
GGTLC5P, MIR582, MIR590, GGTLC3, GGT2P, GGTLC4P, HOTAIRM1, OCLN, PPR1, ERVK-20, PSC, LOC102723407, LOC102724971, PERCC1

UMLS: C4048329
